SMARCE1 (SWI/SNF related BAF chromatin remodeling complex subunit E1) (part 1 of 2)
Homo sapiens, GTRD 20.06

Method: at least one ChIP-seq meta-cluster of the factor in the promoter, -1000 to +100 bp from the transcription start site

Bound genes (4730):
A2ML1, AASDHPPT, AATF, ABCA10, ABCA15P, ABCA17P, ABCB10, ABCB8, ABCB9, ABCC3, ABCC5, ABCC5-AS1, ABCF3, ABCG1, ABCG5, ABCG8, ABHD12, ABHD16A, ABHD17C, ABHD2, ABHD4, ABTB1, AC001226.1, AC003102.1, AC003965.2,
AC004053.1, AC004054.1, AC004231.3, AC004233.1, AC004702.1, AC004803.1, AC004817.3, AC004832.4, AC004908.2, AC005154.4, AC005256.1, AC005280.1, AC005332.4, AC005342.2, AC005486.1, AC005537.1, AC005703.1, AC005746.2, AC005785.1, AC005828.3, AC006299.1, AC006435.1, AC006581.1, AC007728.3, AC007950.2,
AC007952.6, AC007998.4, AC008608.2, AC008641.1, AC008655.2, AC008667.3, AC008667.4, AC008764.5, AC009088.3, AC009093.4, AC009097.4, AC009126.1, AC009522.1, AC010205.1, AC010333.3, AC010654.1, AC010761.2, AC011500.3, AC012307.1, AC012313.9, AC012317.1, AC013403.2, AC013451.2, AC013472.2, AC013565.3,
AC013726.1, AC015912.1, AC015936.2, AC016257.1, AC016773.1, AC016999.1, AC017002.1, AC017083.1, AC018450.1, AC018521.3, AC018690.1, AC019254.1, AC020659.2, AC020891.1, AC020900.1, AC022146.2, AC022509.4, AC022784.6, AC023137.1, AC024575.1, AC025048.1, AC025162.1, AC025162.2, AC026401.2, AC026471.1,
AC026726.1, AC026803.2, AC027237.4, AC027279.2, AC027801.1, AC051619.4, AC051619.7, AC051649.1, AC058791.1, AC063976.1, AC067750.1, AC067930.1, AC068025.1, AC068051.1, AC068205.2, AC068234.3, AC068389.2, AC068724.1, AC068790.3, AC069213.1, AC069287.3, AC073263.1, AC073333.1, AC073957.1, AC074029.3,
AC074099.1, AC074212.1, AC074286.1, AC078850.2, AC078909.1, AC079305.1, AC079313.2, AC079801.1, AC082651.4, AC084018.1, AC084018.2, AC084036.1, AC084864.1, AC084871.1, AC084879.2, AC087239.1, AC087289.2, AC087521.3, AC087623.2, AC090115.1, AC090409.1, AC090559.2, AC090970.2, AC091133.3, AC091271.1,
AC091564.6, AC092067.1, AC092279.1, AC092336.1, AC092468.1, AC092567.1, AC092720.1, AC093424.1, AC093503.1, AC093766.1, AC093904.1, AC096536.2, AC096992.2, AC099811.5, AC100778.2, AC100778.3, AC100801.1, AC100830.2, AC103952.1, AC104071.1, AC104435.2, AC104534.1, AC104564.2, AC104564.5, AC105206.1,
AC105275.2, AC106028.2, AC106052.1, AC106791.2, AC107294.1, AC109322.1, AC109597.2, AC110769.2, AC111149.2, AC112721.2, AC112907.3, AC113331.1, AC114489.1, AC114956.1, AC116351.2, AC117465.1, AC119427.1, AC120498.9, AC121338.2, AC123595.2, AC124067.1, AC124069.1, AC124276.1, AC125494.1, AC125603.1,
AC125603.4, AC125613.1, AC126763.1, AC127024.2, AC127496.5, AC134349.1, AC135166.1, AC135782.3, AC138393.3, AC138512.1, AC139149.1, AC144450.1, AC147067.1, AC211433.2, AC233992.3, AC243654.3, AC243965.2, AC244035.2, AC245014.1, ACAA2P1, ACAD10, ACAD11, ACAP3, ACBD5, ACCS,
ACE2, ACE2-DT, ACER1, ACIN1, ACOX2, ACP1, ACP3, ACP5, ACRBP, ACSF2, ACSL3, ACSL6, ACSM1, ACSS2, ACTB, ACTG1, ACTG1P15, ACTG1P25, ACTMAP, ACTR10, ACTR1B, ACTR3, ACTR3C, ACVR1, ACVR1B,
AD000671.3, ADAM10, ADAM11, ADAM15, ADAM29, ADAM9, ADAMTS13, ADAMTS14, ADAMTS3, ADAMTSL5, ADAP1, ADARB1, ADCY1, ADCY7, ADCY9, ADD2, ADD3-AS1, ADGRB3, ADGRE5, ADGRF3, ADGRF4, ADGRG1, ADGRG6, ADGRL1, ADGRV1,
ADI1, ADIPOQ, ADIPOR1, ADM, ADNP-AS1, ADRA1A, ADRA1D, ADRM1, ADSS1, ADTRP, AF107885.2, AF127936.1, AF213884.3, AFF1, AFG1L, AFG2B, AFMID, AFTPH, AGAP1, AGAP3, AGPAT4, AGPAT5, AGRN, AHCTF1, AHCYL2,
AHI1, AHNAK, AHRR, AHSP, AIDA, AIF1L, AIG1, AIRIM, AJUBA, AK3, AK4, AKAP1, AKAP1-DT, AKAP10, AKAP13, AKAP19, AKAP8L, AKAP9, AKIRIN1, AKNA, AKNAD1, AKR1C1, AKT1, AKT2, AL008729.2,
AL021578.1, AL023693.1, AL031123.2, AL031600.2, AL033528.2, AL034548.1, AL049597.2, AL049796.1, AL049840.4, AL080317.1, AL121790.2, AL121906.1, AL133304.1, AL133410.2, AL133467.2, AL135818.1, AL136115.1, AL138733.2, AL138760.1, AL139246.4, AL157400.3, AL157414.1, AL157937.1, AL158151.3, AL158152.2,
AL158847.1, AL160006.1, AL160291.1, AL161640.1, AL161937.1, AL163953.1, AL353803.4, AL354892.1, AL355490.2, AL355994.3, AL357078.1, AL357673.2, AL358472.4, AL358473.1, AL358613.2, AL359636.1, AL360012.1, AL365181.4, AL391262.1, AL392046.1, AL392086.1, AL512380.2, AL590133.1, AL590666.1, AL590666.3,
AL590787.1, AL592146.1, AL592164.1, AL592166.1, AL592430.2, AL592431.2, AL603832.1, AL627230.4, AL645608.1, AL645608.8, AL645941.1, AL662844.4, AL683813.1, AL731577.1, AL732292.2, ALAD, ALAS1, ALDH1A2, ALDH1A3, ALDH3B1, ALDH3B2, ALG1, ALG1L1P, ALKBH3-AS1, ALKBH7,
ALKBH8, ALMS1, ALOXE3, ALPL, ALYREF, AMER3, AMMECR1L, AMN1, AMZ2, ANAPC16, ANGPT1, ANGPTL4, ANGPTL6, ANK3, ANKFY1, ANKMY1, ANKRD11, ANKRD13A, ANKRD13C, ANKRD20A11P, ANKRD22, ANKRD26, ANKRD34C-AS1, ANKRD36, ANKRD36BP2,
ANKRD37, ANKRD40, ANKRD42, ANKRD42-DT, ANKRD52, ANKRD53, ANKS1B, ANPEP, ANXA11, ANXA2, ANXA3, ANXA5, ANXA6, ANXA8L1, AOPEP, AP000474.1, AP000640.1, AP000692.2, AP000944.1, AP001062.2, AP001107.3, AP001160.2, AP001178.1, AP001180.2, AP001267.2,
AP001267.4, AP001363.2, AP001437.1, AP002433.1, AP002815.1, AP003064.1, AP003419.3, AP004609.1, AP004609.3, AP005137.2, AP005264.4, AP006621.4, AP1G1, AP1M1, AP1S2, AP3B2, AP3S2, AP4B1, AP4E1, AP4S1, APBA2, APBB2, APC, APC2, APCDD1L,
APCDD1L-DT, APH1A, API5, APOBEC3B, APOBEC3C, APOBEC3D, APOO, APPL2, APRT, APTX, AQP1, AQP3, AQP5, AQP5-AS1, AQP8, ARAP2, ARAP3, ARCN1, AREL1, ARF4, ARFGEF2, ARFIP1, ARHGAP25, ARHGAP27, ARHGAP28,
ARHGAP31-AS1, ARHGAP32, ARHGAP45, ARHGAP5, ARHGAP6, ARHGDIG, ARHGEF1, ARHGEF12, ARHGEF17, ARHGEF18, ARHGEF19, ARHGEF2, ARID1B, ARID3A, ARID5B, ARIH2, ARL14, ARL14EPL, ARL14EPP1, ARL2, ARL2-SNX15, ARL5A, ARL5C, ARL8A, ARLN,
ARRDC1, ARRDC2, ARRDC3, ARRDC3-AS1, ART4, ART5, ARTN, ARVCF, ASB8, ASCC1, ASCC2, ASH2L, ASNS, ASPH, ASPHD1, ASPSCR1, ASS1, ASXL2, ATAD2B, ATF1, ATG101, ATG13, ATG16L2, ATG4D, ATG5,
ATG9B, ATIC, ATL2, ATM, ATN1, ATP13A2, ATP2A2, ATP2B4, ATP6V0A1, ATP6V0A2, ATP6V0A4, ATP6V0B, ATP6V0C, ATP6V0CP3, ATP6V1B2, ATP6V1FP1, ATP7B, ATP8B1, ATP8B2, ATP8B3, ATRAID, ATRX, ATXN1L, ATXN2, ATXN7L2,
AVL9, AXL, AZGP1P1, B3GALNT2, B3GALT5, B3GALT5-AS1, B3GNT3, B3GNT8, BAALC, BABAM1, BABAM2, BACC1, BAD, BAG6, BAHCC1, BAIAP2, BANK1, BANP, BAP1, BARHL1, BATF2, BAZ2A, BBLN, BCAN-AS2, BCAP29,
BCAR1, BCAR3, BCAS2, BCDIN3D-AS1, BCL3, BCL6B, BCL9, BCL9L, BCOR, BCR, BCYRN1, BDH1, BECN1, BEST1, BEST3, BFSP1, BFSP2-AS1, BHLHA15, BICD1, BICDL1, BICDL2, BICRA-AS2, BIN1, BLCAP, BLOC1S2,
BLTP2, BMF, BMI1P1, BMP1, BMP10, BMPR1A, BNIP3, BNIP3L, BNIPL, BOC, BOD1, BOLA1, BOLA3, BOP1, BORCS8, BPHL, BPNT1, BPTF, BRAF, BRD10, BRD2, BRD3OS, BRD7, BRD8, BRD9P1,
BRF1, BRIP1, BRME1, BROX, BRPF1, BRSK1, BRWD1, BSG, BSN-DT, BTBD1, BTBD19, BTBD2, BTG1, BTN2A2, BUB3, BUD31, BZW1, BZW2, C11orf52, C11orf65, C11orf68, C11orf96, C14orf119, C15orf40, C17orf58,
C17orf67, C18orf32, C1orf198, C1orf21, C1orf226, C1orf35, C1orf53, C1QBP, C1QL1, C1QTNF6, C1RL, C2-AS1, C20orf96, C2CD2L, C2CD3, C2orf78, C3, C3AR1, C3orf80, C3orf86P, C4orf33, C6orf62, C8G, C8orf58, C8orf88,
C9orf163, CA1, CA11, CA12, CA13, CA14, CAB39, CABIN1, CABLES2, CACNA1A, CACNA2D4, CACNB3, CACUL1, CALB1, CALM1, CALM2, CALM3, CALML4, CALU, CAMK1D, CAMKK2, CAMP, CAMSAP2, CAMTA2, CAPN13,
CAPN5, CAPN7, CAPN8, CAPNS1, CAPZA2, CARD14, CARD8, CARM1, CARMIL3, CARNMT1, CASD1, CASKIN2, CASP8, CASP9, CASS4, CAST, CASTOR3P, CAT, CATSPER1, CAV2-DT, CBFA2T2, CBX2, CBX3, CBX4, CBX5,
CBX7, CCDC12, CCDC125, CCDC137P1, CCDC15, CCDC159, CCDC162P, CCDC171, CCDC18, CCDC183, CCDC192, CCDC3, CCDC6, CCDC70, CCDC83, CCDC86, CCDC87, CCDC88B, CCDC88C, CCDC9, CCDC92B, CCIN, CCL24, CCL27, CCN1,
CCNB1IP1, CCNB2, CCND1, CCNDBP1, CCNG2, CCNI, CCNYL1, CCR7, CCS, CCT4, CCT6A, CD207, CD226, CD276, CD2AP, CD2BP2, CD33, CD3D, CD53, CD59, CD80, CD82, CD8A, CDADC1, CDC25C,
CDC40, CDC42EP4, CDC73, CDCA4, CDH1, CDH24, CDHR1, CDK11B, CDK12, CDK19, CDK2, CDK2AP1, CDK4, CDK5RAP1, CDK5RAP2, CDK9, CDKL1, CDKL3, CDKN2C, CDNF, CDON, CDR2, CDR2-DT, CDS1, CDS2,
CDSN, CDT1, CDYL, CEACAM19, CEACAM7, CEBPA, CEBPA-DT, CECR2, CELA2A, CELA2B, CELF1, CELF6, CELSR1, CENATAC, CENPF, CENPL, CENPP, CENPU, CENPV, CEP120, CEP152, CEP170, CEP57L1, CEP85, CEP97,
CEPT1, CEROX1, CERS2, CERS6, CES2, CES3, CFAP107, CFAP161, CFAP184, CFAP20DC, CFAP251, CFAP298, CFAP410, CFAP45, CFAP54, CFB, CFDP1, CFL2, CFLAR, CFLAR-AS1, CFP, CGN, CHCHD2, CHCHD2P1, CHCHD3,
CHCT1, CHD2, CHD3, CHD4, CHD9NB, CHEK1, CHERP, CHIC2, CHLSN, CHMP1B, CHMP3, CHPT1, CHRAC1, CHRDL2, CHRNA5, CHRNA6, CHST10, CHST8, CHSY1, CHTF18, CIAO2B, CIB1, CIB2, CIC, CIPC,
CIRBP, CIT, CITED1, CIZ1, CKLF, CKLF-CMTM1, CLASP2, CLCF1, CLCN3, CLCN7, CLCNKB, CLDN12, CLDN14-AS1, CLDN18, CLDN4, CLDN6, CLDN7, CLDND1, CLDND1-AS1, CLDND2, CLEC16A, CLEC2D, CLEC4OP, CLIC4, CLIP1,
CLK4, CLMP, CLN8, CLNK, CLOCK, CLP1, CLPB, CLPTM1, CLTC, CLU, CLVS1, CMIP, CNGA4, CNGB1, CNIH2, CNIH3, CNN1, CNOT12, CNOT4, CNOT6, CNOT7, CNP, CNPPD1, CNRIP1, CNTROB,
COBL, COG2, COIL, COL6A4P1, COL6A5, COL9A2, COLEC11, COLGALT1, COLGALT2, COMMD7, COMT, COP1, COPB2-DT, COPG2, COPS5, COPS7A, COQ8A, CORO1A, CORO1C, CORO7, CORO7-PAM16, COTL1, COX18, CP, CPEB1,
CPEB1-AS1, CPEB2-DT, CPEB4, CPED1, CPM, CPNE2, CPNE8, CPQ, CPSF1, CPSF6, CPSF7, CPT2, CPXM1, CRACDL, CRACR2B, CRAT, CRB1, CREB1, CREB3, CREB3L1, CREBBP, CREBRF, CREM, CRISP1, CRISP3,
CRISPLD2, CRKL, CRLF1, CRLF3, CROCC, CRPPA-AS1, CRTAP, CRTC3, CRY2, CRYAB, CRYBG2, CRYM, CRYZL1, CS, CSDE1, CSF3R, CSMD1, CSNK1G1, CSNK1G2, CSNK2A2, CSPP1, CSRNP1, CSTF2T, CTBP1, CTBP1-DT,
CTCF, CTDSP1, CTDSPL2, CTHRC1, CTNNA1, CTNNA2, CTNNAL1, CTNNB1, CTSB, CTSF, CTSH, CTTN, CTTNBP2, CTXN1, CUEDC1, CUEDC2, CUL3, CUL4A, CUL7, CWC22, CWC25, CWC27, CXXC1, CXXC4, CXXC4-AS1,
CXXC5, CXXC5-AS1, CYB561, CYB5R3, CYBA, CYP11A1, CYP19A1, CYP20A1, CYP3A5, CYP46A1, CYP4B1, CYP4F3, CYRIB, CYTH1, CYTOR, DAAM1, DAB1, DAG1, DAGLA, DAGLB, DANCR, DARS1, DAXX, DAZAP1, DBF4,
DBIL5P, DBN1, DBNDD1, DBNL, DCAF11, DCAF12, DCAF16, DCAF5, DCAF7, DCBLD2, DCHS1, DCHS2, DCP1A, DCST2, DCTD, DCTN2, DCXR, DCXR-DT, DDI2, DDR1, DDX10, DDX24, DDX39B, DDX5, DDX51,
DDX52, DDX54, DDX6, DEGS1, DELE1, DENND3, DENND3-AS1, DENND4A, DENND6B, DEPDC5, DET1, DGAT1, DGAT2, DGCR8, DGKA, DGKD, DGKE, DGKZ, DGLUCY, DHCR24, DHDDS, DHH-AS1, DHRS12, DHRS9, DHX30,
DICER1, DICER1-AS1, DIDO1, DIO1, DIP2A, DIS3, DIS3L, DISC1, DIXDC1, DKK1, DKKL1, DLG1, DLG5, DLGAP1-AS6, DLL1, DLL3, DLST, DLX4, DMAC2L, DMC1, DMTF1, DNAAF11, DNAAF3, DNAAF3-AS1, DNAAF5,
DNAH11, DNAH3, DNAH7, DNAH8, DNAI1, DNAI3, DNAI4, DNAJA2, DNAJA2-DT, DNAJA4, DNAJB13, DNAJB14, DNAJB2, DNAJB5, DNAJB8, DNAJB9, DNAJC1, DNAJC13, DNAJC16, DNAJC17, DNAJC18, DNAJC3, DNAJC30, DNAJC5B, DNASE1,
DNASE1L1, DNHD1, DNM1, DNM2, DNMBP, DNMT1, DNMT3A, DNPEP, DNPEP-AS1, DOCK2, DOCK7, DOK3, DOK4, DONSON, DOP1B, DOT1L, DPEP1, DPF1, DPH5-DT, DPP3, DPP7, DPP9, DRAP1, DRC8, DSCAM-AS1,
DSTN, DTNA, DTNB, DTX4, DUSP10, DUSP15, DUSP28, DUSP3, DVL2, DYNC1LI1, DYNC2I2, DYNLL1, DYNLT2, DYNLT4, DYRK1A, DZIP1L, E2F3, EBF4, ECD, ECE1, ECH1, ECHDC2, ECI1, ECM1P1, ECPAS,
ECSIT, ECT2, EDARADD, EDEM1, EEF1A1, EEF1A2, EEF1D, EEF1E1, EEPD1, EFCAB5, EFHD1, EFL1, EFNA1, EGF, EGFL7, EGILA, EGLN2, EGLN3, EHBP1, EHD1, EIF1, EIF2AK2, EIF2B1, EIF3E, EIF4A1,
EIF4A2, EIF4A3, EIF4ENIF1, EIF5, EIF6, ELAC2, ELF1, ELK4, ELOC, ELOVL1, ELP2, ELP3, ELP6, ELSPBP1, EML2, EML3, EML5, EML6, EMP3, ENAH, ENC1, ENKUR, ENO1, ENO3, ENPP3,
ENSG00000004866, ENSG00000063587, ENSG00000105889, ENSG00000120709, ENSG00000124224, ENSG00000124593, ENSG00000130703, ENSG00000132204, ENSG00000137843, ENSG00000140650, ENSG00000148362, ENSG00000156273, ENSG00000159216, ENSG00000164393, ENSG00000168852, ENSG00000169084, ENSG00000182621, ENSG00000185168, ENSG00000187172, ENSG00000187695, ENSG00000196605, ENSG00000197099, ENSG00000197943, ENSG00000198211, ENSG00000198948,
ENSG00000201533, ENSG00000201628, ENSG00000203497, ENSG00000204055, ENSG00000204060, ENSG00000204685, ENSG00000205534, ENSG00000205794, ENSG00000206828, ENSG00000212127, ENSG00000213711, ENSG00000214289, ENSG00000214347, ENSG00000214796, ENSG00000214900, ENSG00000215006, ENSG00000215440, ENSG00000215838, ENSG00000215878, ENSG00000217801, ENSG00000217862, ENSG00000218180, ENSG00000218772, ENSG00000219159, ENSG00000219993,
ENSG00000223396, ENSG00000223398, ENSG00000223485, ENSG00000223508, ENSG00000223635, ENSG00000223725, ENSG00000223782, ENSG00000223791, ENSG00000223869, ENSG00000223910, ENSG00000224063, ENSG00000224157, ENSG00000224579, ENSG00000224620, ENSG00000224669, ENSG00000224896, ENSG00000224897, ENSG00000225173, ENSG00000225398, ENSG00000225407, ENSG00000225442, ENSG00000225511, ENSG00000225642, ENSG00000225760, ENSG00000225880,
ENSG00000225969, ENSG00000225981, ENSG00000226055, ENSG00000226212, ENSG00000226355, ENSG00000226536, ENSG00000226580, ENSG00000226652, ENSG00000226853, ENSG00000227038, ENSG00000227198, ENSG00000227245, ENSG00000227406, ENSG00000228236, ENSG00000228242, ENSG00000228265, ENSG00000228404, ENSG00000228450, ENSG00000228481, ENSG00000228667, ENSG00000228903, ENSG00000228917, ENSG00000228918, ENSG00000229143, ENSG00000229386,
ENSG00000229407, ENSG00000229473, ENSG00000229766, ENSG00000229862, ENSG00000229970, ENSG00000229999, ENSG00000230137, ENSG00000230185, ENSG00000230287, ENSG00000230385, ENSG00000230647, ENSG00000230658, ENSG00000231196, ENSG00000231468, ENSG00000231471, ENSG00000231747, ENSG00000231770, ENSG00000231856, ENSG00000232220, ENSG00000232238, ENSG00000232298, ENSG00000232504, ENSG00000232546, ENSG00000232725, ENSG00000232756,
ENSG00000232791, ENSG00000232879, ENSG00000232947, ENSG00000233108, ENSG00000233124, ENSG00000233203, ENSG00000233396, ENSG00000233780, ENSG00000233797, ENSG00000234193, ENSG00000234509, ENSG00000235151, ENSG00000235189, ENSG00000235214, ENSG00000235522, ENSG00000235549, ENSG00000235647, ENSG00000235685, ENSG00000235734, ENSG00000235790, ENSG00000235945, ENSG00000236021, ENSG00000236056, ENSG00000236307, ENSG00000236394,
ENSG00000236848, ENSG00000237074, ENSG00000237139, ENSG00000237352, ENSG00000237525, ENSG00000237643, ENSG00000237747, ENSG00000237945, ENSG00000237947, ENSG00000238199, ENSG00000239332, ENSG00000239556, ENSG00000239899, ENSG00000239995, ENSG00000240429, ENSG00000240875, ENSG00000241143, ENSG00000242147, ENSG00000242634, ENSG00000243024, ENSG00000243280, ENSG00000243349, ENSG00000244239, ENSG00000244513, ENSG00000244541,
ENSG00000244619, ENSG00000245322, ENSG00000245330, ENSG00000245552, ENSG00000245694, ENSG00000245904, ENSG00000247317, ENSG00000247735, ENSG00000248740, ENSG00000248884, ENSG00000248996, ENSG00000249189, ENSG00000249372, ENSG00000249406, ENSG00000249650, ENSG00000250129, ENSG00000250222, ENSG00000250346, ENSG00000250496, ENSG00000250573, ENSG00000250599, ENSG00000250636, ENSG00000251301, ENSG00000251644, ENSG00000252787,
ENSG00000253227, ENSG00000253394, ENSG00000253618, ENSG00000253852, ENSG00000253981, ENSG00000254067, ENSG00000254119, ENSG00000254233, ENSG00000254275, ENSG00000254483, ENSG00000254536, ENSG00000254610, ENSG00000254699, ENSG00000254929, ENSG00000254979, ENSG00000255057, ENSG00000255236, ENSG00000255427, ENSG00000255471, ENSG00000255568, ENSG00000255730, ENSG00000255968, ENSG00000255992, ENSG00000256464, ENSG00000256514,
ENSG00000256591, ENSG00000256632, ENSG00000256678, ENSG00000256742, ENSG00000257065, ENSG00000257126, ENSG00000257129, ENSG00000257221, ENSG00000257327, ENSG00000257345, ENSG00000257379, ENSG00000257488, ENSG00000257622, ENSG00000257818, ENSG00000257924, ENSG00000257953, ENSG00000258017, ENSG00000258072, ENSG00000258101, ENSG00000258104, ENSG00000258186, ENSG00000258244, ENSG00000258304, ENSG00000258457, ENSG00000258790,
ENSG00000258813, ENSG00000258999, ENSG00000259054, ENSG00000259132, ENSG00000259155, ENSG00000259164, ENSG00000259404, ENSG00000259441, ENSG00000259545, ENSG00000259562, ENSG00000259577, ENSG00000259685, ENSG00000259700, ENSG00000259709, ENSG00000259712, ENSG00000259784, ENSG00000259786, ENSG00000260018, ENSG00000260156, ENSG00000260328, ENSG00000260430, ENSG00000260443, ENSG00000260498, ENSG00000260521, ENSG00000260608,
ENSG00000260706, ENSG00000260764, ENSG00000260899, ENSG00000261071, ENSG00000261220, ENSG00000261304, ENSG00000261420, ENSG00000261717, ENSG00000261759, ENSG00000262001, ENSG00000262481, ENSG00000262651, ENSG00000262810, ENSG00000263293, ENSG00000263585, ENSG00000263620, ENSG00000263963, ENSG00000264057, ENSG00000264772, ENSG00000264920, ENSG00000265818, ENSG00000266304, ENSG00000266527, ENSG00000266604, ENSG00000266929,
ENSG00000267001, ENSG00000267036, ENSG00000267110, ENSG00000267142, ENSG00000267148, ENSG00000267165, ENSG00000267174, ENSG00000267179, ENSG00000267185, ENSG00000267228, ENSG00000267265, ENSG00000267280, ENSG00000267319, ENSG00000267321, ENSG00000267385, ENSG00000267395, ENSG00000267472, ENSG00000267518, ENSG00000267561, ENSG00000267598, ENSG00000267858, ENSG00000267952, ENSG00000267986, ENSG00000269019, ENSG00000269403,
ENSG00000269580, ENSG00000269646, ENSG00000269749, ENSG00000269921, ENSG00000269961, ENSG00000270177, ENSG00000270299, ENSG00000270729, ENSG00000271018, ENSG00000271100, ENSG00000271779, ENSG00000271849, ENSG00000271980, ENSG00000272277, ENSG00000272459, ENSG00000272853, ENSG00000272888, ENSG00000272894, ENSG00000273025, ENSG00000273257, ENSG00000273269, ENSG00000273270, ENSG00000273331, ENSG00000273345, ENSG00000273571,
ENSG00000273596, ENSG00000273654, ENSG00000273677, ENSG00000274086, ENSG00000274430, ENSG00000274647, ENSG00000274823, ENSG00000275419, ENSG00000275613, ENSG00000275784, ENSG00000276576, ENSG00000276784, ENSG00000277013, ENSG00000277112, ENSG00000277269, ENSG00000277511, ENSG00000277757, ENSG00000277830, ENSG00000278045, ENSG00000278822, ENSG00000278953, ENSG00000278986, ENSG00000278999, ENSG00000279010, ENSG00000279019,
ENSG00000279029, ENSG00000279035, ENSG00000279086, ENSG00000279126, ENSG00000279144, ENSG00000279164, ENSG00000279320, ENSG00000279362, ENSG00000279368, ENSG00000279369, ENSG00000279378, ENSG00000279450, ENSG00000279504, ENSG00000279533, ENSG00000279565, ENSG00000279742, ENSG00000279744, ENSG00000279809, ENSG00000279825, ENSG00000279827, ENSG00000280003, ENSG00000280139, ENSG00000280151, ENSG00000280186, ENSG00000280233,
ENSG00000280247, ENSG00000280265, ENSG00000280308, ENSG00000280340, ENSG00000280347, ENSG00000280365, ENSG00000280387, ENSG00000280426, ENSG00000280530, ENSG00000280904, ENSG00000280987, ENSG00000281370, ENSG00000281676, ENSG00000281938, ENSG00000282024, ENSG00000282508, ENSG00000283147, ENSG00000283156, ENSG00000283219, ENSG00000283234, ENSG00000283299, ENSG00000283485, ENSG00000283515, ENSG00000283623, ENTPD6,
EOGT, EPAS1, EPB41, EPB42, EPC2, EPCAM, EPCIP-AS1, EPHA2, EPHB4, EPM2A, EPM2AIP1, EPN2, EPN3, EPOR, EPS8, ERAP1, ERBB2, ERBB3, ERC1, ERCC1, ERMAP, ERMARD, ERO1A, ERP27, ERVE-5,
ERVK3-1, ERVW-1, ESCO2, ESR2, ESRP1, ESRP2, ESYT2, ESYT3, ETS2, ETV1, EVA1B, EVI2B, EXD3, EXOC2, EXOC3L1, EXOC4, EXOC6, EXOC7, EXOSC10, EXOSC3, EXOSC4, EXOSC6, EXOSC9, EXTL3, EXTL3-AS1,
EYA3, EYS, EZR, EZR-AS1, F2R, F3, FA2H, FABP5P3, FABP5P5, FADS1, FAF1, FAH, FAM110A, FAM110B, FAM117B, FAM120B, FAM13A, FAM168B, FAM174B, FAM178B, FAM193B, FAM216A, FAM219B, FAM220A, FAM234B,
FAM239A, FAM27B, FAM3C, FAM47E, FAM78A, FANCA, FANCD2OS, FANK1, FANK1-AS1, FARP2, FASTKD1, FAT1, FAXDC2, FBL, FBLL1, FBRS, FBXL14, FBXL18, FBXL3, FBXO17, FBXO27, FBXO31, FBXO33, FBXO38, FBXO9,
FBXW5, FBXW7, FCHO1, FCHSD2, FCRLB, FDXR, FER1L4, FERMT2, FERRY3, FEV, FFAR2, FGD2, FGD5-AS1, FGF13, FGF22, FGF5, FGFRL1, FHDC1, FHIP2B, FHL2, FHL3, FIBCD1, FILIP1L, FKBP2, FKBP4,
FKBP7, FKBP9, FKRP, FLAD1, FLG-AS1, FLJ13224, FLJ46284, FLT3, FLVCR2, FMO9P, FMR1, FMR1-AS1, FN1, FNDC11, FNDC3A, FNIP2, FO704657.1, FOSL2, FOSL2-AS1, FOXA1, FOXD3, FOXD3-AS1, FOXJ3, FOXK1, FOXK2,
FOXN3, FOXO3, FOXO4, FOXP1, FOXRED2, FPR1, FRMD4B, FRMD6, FRS3, FRY, FRYL, FSTL3, FTX, FUCA1, FURIN, FUT3, FUT5, FUT8, FUZ, FXYD2, FXYD3, FXYD5, FYRD1, FZD4, FZD9,
G3BP1, GAA, GABARAPL1, GABARAPL2, GABBR1, GABPB2, GADD45B, GADD45GIP1, GAL, GAL3ST1, GAL3ST4, GALNT10, GALNT11, GALNT7, GALNT9, GALNTL5, GAMT, GAPVD1, GAREM1, GARNL3, GARRE1, GATA2, GATAD2A, GATAD2B, GATD1,
GBA1, GBE1, GCDH, GCK, GCN1, GCNT2P1, GCSAML, GDAP2, GDE1, GDF11, GDF15, GDF2, GDF6, GDPD5, GEM, GEMIN4, GEMIN6, GEMIN8, GET4, GFI1B, GFOD1, GFPT2, GGA3, GGN, GHRL,
GIGYF2, GIN1, GINM1, GJB3, GKAP1, GLB1, GLB1L2, GLCCI1, GLG1, GLI3, GLIDR, GLOD5, GM2A, GMEB1, GMFB, GMPR, GMPR2, GNA15-DT, GNAI2, GNAL, GNAS, GNB2, GNL1, GNL3, GNPNAT1,
GOLGA3, GOLGA4-AS1, GOLGA7B, GOLGA7B-DT, GOPC, GORASP2, GOSR1, GP6, GPAT3, GPATCH2L, GPATCH8, GPBP1, GPCPD1, GPD1L, GPD2, GPHA2, GPHRA, GPHRB, GPN3, GPNMB, GPR107, GPR108, GPR137, GPR146, GPR148,
GPR158, GPR160, GPR3, GPR35, GPR6, GPR85, GPSM3, GRAMD1B, GRAMD2B, GRAMD4, GRAP2, GREB1, GRHL1, GRHL2, GRHL2-DT, GRHL3, GRIA2, GRIK1-AS3, GRIN1, GRINA, GRM1, GRSF1, GSE1, GSG1L, GSN,
GSTO1, GSTP1, GTF2A1, GTF2A1-AS1, GTF2F1, GTF2H3, GTF2I, GTF2IRD2P1, GTF3A, GTF3C6, GTPBP3, GUK1, GULP1, GUSB, GUSBP1, GUSBP2, GYPA, GYPB, GYPE, H2AC11, H2AC4, H2AZ1, H2AZ2-DT, H2BC11, H2BC15,
H2BC21, H3-3B, H3C9P, H4C3, H6PD, HACL1, HADHA, HAPSTR1, HARS2, HBG2, HCG11, HCG27, HDAC6, HDAC7, HDDC2, HDGFL3, HDHD2, HEATR1, HEATR5B, HEBP2, HECTD1, HECTD2, HECTD4, HECW2-AS1, HELQ,
HELZ, HEMGN, HEMK1, HEPACAM2, HEPH, HERC1, HERC2P2, HERC2P9, HERC3, HERPUD1, HES6, HEXD, HEXIM2-AS2, HEY1, HEY2-AS1, HFM1, HHEX, HIBADH, HID1, HIGD1AP13, HIKESHI, HINT1, HIP1R, HIPK2, HISLA,
HIST2H2AA3, HIVEP3, HJURP, HK1, HKDC1, HLA-DMA, HLTF-AS1, HMBS, HMGB1, HMGCR, HMGN1P32, HMGXB3, HMOX2, HMX3, HNMT, HNRNPA1, HNRNPK, HOMER1, HOMER2, HOMER3, HOMEZ, HOXB-AS1, HOXB2, HOXC-AS1, HOXC13
